Organism: Homo sapiens
Source: Enrichr library Rare Diseases AutoRIF ARCHS4 Predictions
Set type: genes associated with a disease
Resource: https://amp.pharm.mssm.edu/geneshot/

Genes (200):
ABCB4, ABCC6P1, ABCG8, ACOX2, ACSM5, ADH1A, ADH6, ADIPOR2, AGXT, AHCY, AKR1C4, ALB, ALDH3A2, ALDH4A1, AMBP, ANG, ANGPTL3, ANO6, AOX1, APOA5, APOC1, APOC3, APOC4-APOC2, APOH, ARFGEF2,
ARG1, ASGR2, BAAT, BHMT2, BLTP2, BOD1, BUB1, BUB1B, C11orf40, C2, C3P1, C4A, C4BPA, C5, C6, C8A, C8B, C9, CCNB3, CERS2, CFB, CFHR2, CFHR5, CFI, CKAP5,
CLUH, CNOT1, CPB2, CYP2C8, CYP2C9, CYP2D6, CYP2E1, CYP4A11, CYP8B1, DAG1, DDB1, DLST, DMRTB1, DNMT1, DPYS, EHHADH, EIF3B, EIF4G1, EPHX1, ETF1, F11, F13B, F2, F7, F9,
FGA, FGB, FGG, FGL1, FTCD, GANAB, GCN1, GEMIN5, GJB1, GLUD1, GLYATL1, GPR39, GYS2, HABP2, HAO1, HAO2, HDLBP, HEATR1, HGD, HNRNPU, HPD, HPN, HPR, HPX, HRG,
HSD17B6, HSPA9, HUWE1, HYOU1, INCENP, INHBC, IPO7, IPO8, ITIH1, ITIH3, ITIH4, KNG1, LONP1, LRP5, LRPPRC, LRRC59, MAT1A, MBL2, MLEC, MST1, MTARC2, MTND4P20, MTOR, NAT2, NLRP13,
NLRP4, NLRP9, NOP9, NPC1, NR1H4, NR1I2, NUP153, NUP205, NUP98, ORM1, ORM2, OSBP, P4HB, PABPC4, PAH, PCK2, PCNA, PI4K2B, PLG, PON1, POR, PPRC1, PRKDC, PROC, PRODH2,
PROSER1, PRPF8, RAD23B, REEP6, RP4-608O15.3, SAA4, SCARB1, SEC16B, SERPINA4, SERPINA5, SERPINC1, SERPIND1, SERPINF2, SH2D4A, SHMT1, SIN3A, SLC22A1, SLC22A7, SLC25A47, SLC27A2, SLC2A2, SLC38A3, SLC39A14, SLC39A7, SLC4A2,
SLCO1B1, SPAG5, SULT2A1, SURF4, TASOR2, TDO2, TENT4A, TICRR, TMPRSS6, TRIP12, TSKU, TUBB8, TUBB8B, TUBB8P7, UGGT1, UGT1A4, UGT2B10, UGT2B4, UGT2B7, UROC1, VTN, WWC2, XPO1, ZAR1L, ZDHHC5

Set: Ovarian insufficiency familial
